Organism: Rattus norvegicus
Source: Alliance of Genome Resources disease annotations
Evidence codes: IEA electronic annotation

Associated genes (1):
- Elovl4 (ELOVL fatty acid elongase 4): implicated via orthology, IEA based on ELOVL4 (Hsa), Elovl4 (Mmu)

Further genes annotated to more specific terms (3):
Abca4, Prom1, Rdh8

Disease: Stargardt disease
An age related macular degeneration that is characterized by progressive vision loss usually to the point of legal blindness.
Identifier: DOID:0050817
Synonyms: juvenile macular degeneration; Stargardt's disease; Stargardt macular degeneration; STGD
Parent terms: is a age related macular degeneration
Child terms with annotated genes: Stargardt disease 3 (1); Stargardt disease 4 (1); Stargardt disease 5 (1); Stargardt disease 1 (1)
